# [2Fe-2S] cluster assembly

Organism: Pseudomonas aeruginosa PAO1
Source: Gene Ontology annotations
Aspect: biological process
Evidence codes: IEA electronic annotation

The incorporation of two iron atoms and two sulfur atoms into an iron-sulfur cluster.

Genes annotated directly (2):
- hscB (co-chaperone HscB): involved in, IEA
- iscS (cysteine desulfurase): involved in, IEA

Identifier: GO:0044571
Synonyms: 2Fe-2S cluster assembly
Parent terms: is a iron-sulfur cluster assembly
